Gene set: preaxial foot polydactyly
Species: Homo sapiens
Database: Harmonizome dataset HPO Gene-Disease Associations
Description: Duplication of all or part of the first ray. (Human Phenotype Ontology, HP_0001841)
Link: http://compbio.charite.de/hpoweb/showterm?id=HP:0001841
Set type: phenotype
Association: gene-phenotype associations by mapping disease genes to disease phenotypes
Measurement: association by data aggregation

Genes (23):
FLNA, EFNB1, SALL4, SHH, FGFR2, KCNJ8, FGF10, KIF7, SUMF1, RAB23, LMBR1, MIPOL1, FGFR3, NEK1, BMP2, FGFR1, SATB2, SALL1, ROR2, GATA4, GLI3, ABCC9, HOXD13
